# PRKACB (protein kinase cAMP-activated catalytic subunit beta)

Organism: Homo sapiens
Source: KEA3, PhosphoNetworks.rawKSI library
Content: substrates found on protein microarrays (PhosphoNetworks)

Substrates (49):
ABI2, AIRE, ASAP3, BFAR, CDK9, CNOT10, CRIP2, CSRP1, CSRP3, CTTN, ECHS1, EIF4B, EXOSC7, EZH1, GPBP1L1, HCLS1, HLCS, HOXC8, KHDRBS2, LIG1, MBNL3, MLX, MTA1, MYRF, NDUFB4,
NEK3, NEUROD1, OTUD7B, PLG, PRKAG3, R3HDM2, RAG2, RBM17, RSBN1, SENP2, TBC1D10B, TEAD3, TERF2IP, TIMM23, TOE1, TSC22D3, UBXN1, WDR45B, XRCC1, XRCC4, YBX3, ZHX1, ZNF221, ZNF485
